Organism: Caenorhabditis elegans
Source: Gene Ontology annotations
Aspect: biological process
Evidence codes: IMP mutant phenotype

Genes annotated directly (4):
- atf-7 (Transcription factor atf-7): involved in, IMP PMID:20369020
- nol-6 (Nucleolar protein 6): involved in, IMP PMID:19763173
- octr-1 (G-protein coupled receptors family 1 profile domain-containing protein): involved in, IMP PMID:21474712
- zip-3 (Transcription factor zip-3): involved in, IMP (happens during mitochondrial unfolded protein response) PMID:30850535

GO term: negative regulation of innate immune response
Any process that stops, prevents, or reduces the frequency, rate or extent of the innate immune response.
Identifier: GO:0045824
Synonyms: down regulation of innate immune response; down-regulation of innate immune response; downregulation of innate immune response
Parent terms: is a negative regulation of response to biotic stimulus; is a negative regulation of defense response; is a negative regulation of response to external stimulus; is a regulation of innate immune response; is a negative regulation of immune response
Regulates: negatively regulates innate immune response
